HP_ABNORMAL_T_WAVE
Homo sapiens, MSigDB 2026.2.Hs, Human Phenotype Ontology

Abnormal T-wave. An abnormality of the T wave on the electrocardiogram, which mainly represents the repolarization of the ventricles. [https://orcid.org/0000-0002-0736-9199]

Exact source: HP:0005135

Members (29):
ATP1A3, RYR1, CLCNKB, KCNJ2, KCNH2, RHOBTB2, SLC1A3, ATP1A2, HCN4, TGFB3, MT-TL2, MECP2, SLC12A3, GYG1, EMD, MYL2, DCAF17, SLC2A1, BRF1, SCN4B, ALG10B, SCN2A, KCNJ5, PRKAG2, JUP,
CACNA1A, CALM1, CALM3, MYL3
